# Anemia, Aplastic

Organism: Homo sapiens
Source: Harmonizome dataset HuGE Navigator Gene-Phenotype Associations
Set type: phenotype
Association: gene-phenotype associations by automated GWAS curation
Measurement: genetic association by text-mining

Genes (66):
- CSF3R (colony stimulating factor 3 receptor)
- CTLA4 (cytotoxic T-lymphocyte associated protein 4)
- CYP1A1 (cytochrome P450 family 1 subfamily A member 1)
- CYP2E1 (cytochrome P450 family 2 subfamily E member 1)
- CYP3A4 (cytochrome P450 family 3 subfamily A member 4)
- DKC1 (dyskerin pseudouridine synthase 1)
- EPHX1 (epoxide hydrolase 1)
- FAS (Fas cell surface death receptor)
- GAR1 (GAR1 ribonucleoprotein)
- GSTM1 (glutathione S-transferase mu 1)
- GSTP1 (glutathione S-transferase pi 1)
- GSTT1 (glutathione S-transferase theta 1)
- HBA1 (hemoglobin subunit alpha 1)
- HFE (homeostatic iron regulator)
- HLA-A (major histocompatibility complex, class I, A)
- HLA-B (major histocompatibility complex, class I, B)
- HLA-C (major histocompatibility complex, class I, C)
- HLA-DPB1 (major histocompatibility complex, class II, DP beta 1)
- HLA-DQB1 (major histocompatibility complex, class II, DQ beta 1)
- HLA-DRB1 (major histocompatibility complex, class II, DR beta 1)
- IFNG (interferon gamma)
- IL10 (interleukin 10)
- IL12A (interleukin 12A)
- IL1A (interleukin 1 alpha)
- IL1B (interleukin 1 beta)
- IL1R1 (interleukin 1 receptor type 1)
- IL1RN (interleukin 1 receptor antagonist)
- IL2 (interleukin 2)
- IL23R (interleukin 23 receptor)
- IL4 (interleukin 4)
- IL4R (interleukin 4 receptor)
- IL6 (interleukin 6)
- KIR2DL1 (killer cell immunoglobulin like receptor, two Ig domains and long cytoplasmic tail 1)
- KIR2DL2 (killer cell immunoglobulin like receptor, two Ig domains and long cytoplasmic tail 2)
- KIR2DL3 (killer cell immunoglobulin like receptor, two Ig domains and long cytoplasmic tail 3)
- KIR2DL4 (killer cell immunoglobulin like receptor, two Ig domains and long cytoplasmic tail 4)
- KIR2DL5A (killer cell immunoglobulin like receptor, two Ig domains and long cytoplasmic tail 5A)
- KIR2DL5B (killer cell immunoglobulin like receptor, two Ig domains and long cytoplasmic tail 5B)
- KIR2DP1 (killer cell immunoglobulin like receptor, two Ig domains pseudogene 1)
- KIR2DS1 (killer cell immunoglobulin like receptor, two Ig domains and short cytoplasmic tail 1)
- KIR2DS2 (killer cell immunoglobulin like receptor, two Ig domains and short cytoplasmic tail 2)
- KIR2DS3 (killer cell immunoglobulin like receptor, two Ig domains and short cytoplasmic tail 3)
- KIR2DS4 (killer cell immunoglobulin like receptor, two Ig domains and short cytoplasmic tail 4 (gene/pseudogene))
- KIR2DS5 (killer cell immunoglobulin like receptor, two Ig domains and short cytoplasmic tail 5)
- KIR3DL1 (killer cell immunoglobulin like receptor, three Ig domains and long cytoplasmic tail 1)
- KIR3DL2 (killer cell immunoglobulin like receptor, three Ig domains and long cytoplasmic tail 2)
- KIR3DL3 (killer cell immunoglobulin like receptor, three Ig domains and long cytoplasmic tail 3)
- KIR3DP1 (killer cell immunoglobulin like receptor, three Ig domains pseudogene 1)
- KIR3DS1 (killer cell immunoglobulin like receptor, three Ig domains and short cytoplasmic tail 1)
- NHP2 (NHP2 ribonucleoprotein)
- NOP10 (NOP10 ribonucleoprotein)
- NQO1 (NAD(P)H quinone dehydrogenase 1)
- P2RX7 (purinergic receptor P2X 7)
- PDCD1 (programmed cell death 1)
- PRF1 (perforin 1)
- PTPN22 (protein tyrosine phosphatase non-receptor type 22)
- SBDS (SBDS ribosome maturation factor)
- STAT3 (signal transducer and activator of transcription 3)
- TERC (telomerase RNA component)
- TERF1 (telomeric repeat binding factor 1)
- TERF2 (telomeric repeat binding factor 2)
- TERT (telomerase reverse transcriptase)
- TGFB1 (transforming growth factor beta 1)
- TNF (tumor necrosis factor)
- TNFRSF1B (TNF receptor superfamily member 1B)
- TP53 (tumor protein p53)
